# adherens junction assembly

Organism: Homo sapiens
Source: Gene Ontology annotations
Aspect: biological process
Evidence codes: IBA biological aspect of ancestor; IDA direct assay; IEA electronic annotation; IMP mutant phenotype; ISS sequence or structural similarity; TAS traceable author statement

The aggregation, arrangement and bonding together of a set of components to form an adherens junction. An adherens junction is a cell-cell junction composed of the epithelial cadherin-catenin complex at which the cytoplasmic face of the plasma membrane is attached to actin filaments.

Genes annotated directly (13):
- FER (FER tyrosine kinase): involved in, IEA
- PAK2 (p21 (RAC1) activated kinase 2): involved in, IMP (occurs in microvascular endothelial cell) PMID:25753039
- PIP5K1C (phosphatidylinositol-4-phosphate 5-kinase type 1 gamma): involved in, TAS PMID:19889969
- RAMP2 (receptor activity modifying protein 2): involved in, IDA PMID:18097473
- ZNF703 (zinc finger protein 703): involved in, ISS; IEA
- HIPK1 (homeodomain interacting protein kinase 1): involved in, IEA
- SMAD7 (SMAD family member 7): involved in, IMP PMID:18593713
- TBCD (tubulin folding cofactor D): involved in, ISS; IBA
- JAM3 (junctional adhesion molecule 3): involved in, IMP (occurs in retinal pigment epithelial cell) PMID:19060272
- ACTB (actin beta): involved in, IMP (occurs in intestinal epithelial cell) PMID:22855531
- DSG3 (desmoglein 3): involved in, IMP PMID:31835537
- VCL (vinculin): involved in, IMP PMID:20086044
- CTNNB1 (catenin beta 1): involved in, IMP PMID:20086044; IMP PMID:20123964

Further genes annotated to more specific terms (1):
ABI2

Identifier: GO:0034333
Synonyms: adherens junction formation
Parent terms: is a cell-cell junction assembly; is a adherens junction organization
Child terms with annotated genes: zonula adherens assembly (1)
